Organism: Caenorhabditis elegans
Source: WormBase anatomy annotations
Further genes annotated only to more specific terms: 565

Genes expressed here (6):
- cutl-10 (ZP domain-containing protein): WBPaper00050094
- puf-8 (PUM-HD domain-containing protein): WBPaper00041369
- rpl-11.2 (Large ribosomal subunit protein uL5B): WBPaper00050094
- sygl-1 (Ecdysone-induced protein 74EF): WBPaper00050094
- vpr-1 (Major sperm protein): WBPaper00060601
- ztf-7 (Zinc finger protein ztf-7): WBPaper00041419

Structure: posterior gonad arm
posterior lobe of the bi-lobbed hermaphrodite gonad.
Identifier: WBbt:0005466
Parent terms: is a Tissue; part of hermaphrodite gonad
Child terms with annotated genes: gon_herm_dtc_P (196); posterior spermatheca (282); posterior spermathecal-uterine junction (11); posterior gonadal sheath cell (154)
